Organism: Homo sapiens
Source: miEAA, NPInter mature

microRNAs (10):
hsa-miR-106a-3p, hsa-miR-129-5p, hsa-miR-132-3p, hsa-miR-181b-3p, hsa-miR-186-3p, hsa-miR-20b-3p, hsa-miR-212-5p, hsa-miR-328-3p, hsa-miR-4262, hsa-miR-543

microRNA set: NONHSAG051804
